# Ghrelin and SST Regulate GH1 Release in Hypothalamus

Organism: Homo sapiens
Source: Enrichr library Elsevier Pathway Collection
Set type: genes taking part in a curated pathway
Resource: http://www.transgene.ru/disease-pathways/

Genes (12):
CREB1, GH1, GHRH, GHRHR, GHSR, GNAI1, GNAI3, GNAS, PLCB1, POU1F1, SST, SSTR1
